# regulation of dopamine secretion

Organism: Gallus gallus
Source: Gene Ontology annotations
Aspect: biological process
Evidence codes: IEA electronic annotation; ISS sequence or structural similarity

Any process that modulates the frequency, rate or extent of the regulated release of dopamine.

Genes annotated directly (3):
- CHRNA6 (cholinergic receptor nicotinic alpha 6 subunit): acts upstream of or within, ISS
- SNCA (synuclein alpha): involved in, IEA
- SYT4 (synaptotagmin 4): involved in, IEA

Further genes annotated to more specific terms (1):
SYT11

Identifier: GO:0014059
Parent terms: is a regulation of catecholamine secretion
Regulates: regulates dopamine secretion
Child terms with annotated genes: negative regulation of dopamine secretion (1)
